Organism: Mus musculus
Source: Enrichr library Allen Brain Atlas 10x scRNA 2021
Set type: marker genes of a cell type
Resource: https://portal.brain-map.org/

Up-regulated or higher (66):
Faap20, Zfp950, GM26733, Limd2, Gipc2, Prex1, C2cd2l, Ctdspl, Xist, Pitpnm2, Crtc1, Gm15283, Hlcs, Mapk3, Gm30054, Eda, Echdc2, Fam13a, Hap1, Gm20687, Diaph1, Sox11, Matn2, Kctd4, Smad3,
Gin1, Hrk, Sowaha, Slc7a6, Gm1976, Faah, Smad1, Wwc2, Fyco1, Elk1, Csf2ra, Shc2, Ar, Ift122, Itga8, Jph1, Lcorl, Ubxn11, Map2k6, GM26836, Cyld, Mettl23, Pnrc1, Gm28050, Fbxo10,
Gmcl1, Angptl6, Gm20275, Dnajb4, Dusp12, GM26699, Slc16a11, Rfx3, Mok, Rnf169, Kctd1, Dusp18, Syn3, Rilpl1, Rps6ka2, Gstz1

Down-regulated or lower (16):
Adam23, Agbl4, Astn2, Cend1, Clstn3, Ddx3y, Elavl4, Etl4, Hcn1, Pde4a, Peg3, Ppm1l, Rims2, Runx1t1, Slc24a3, Tmsb10

Set: Mouse 172 L2/3 IT CTX
